# WRN (WRN RecQ like helicase)

Organism: Homo sapiens
Source: TFLink, small- and large-scale evidence

Targets (11):
DPP9, B4GAT1, LRP3, CDK5RAP3, POLR3E, CCDC107, RBBP5, FMC1, LTA4H, AGBL5, ALOXE3
